myl9
Homo sapiens, Harmonizome dataset GeneRIF Biological Term Annotations

myosin, light chain 9, regulatory. Myosin, a structural component of muscle, consists of two heavy chains and four light chains. The protein encoded by this gene is a myosin light chain that may regulate muscle contraction by modulating the ATPase activity of myosin heads. The encoded protein binds calcium and is activated by myosin light chain kinase. Two transcript variants encoding different isoforms have been found for this gene. [provided by RefSeq, Jul 2008] (NCBI Entrez Gene Database, 10398)

Set type: biological term
Association: gene-biological term associations from literature-supported statements describing functions of genes
Measurement: association by literature curation

Genes (10):
MRTFA, CCN1, MMP9, ARPC3, ARPC2, MYL9, SRF, RTN4, MYLK, SMYD3
